Organism: Homo sapiens
Source: Harmonizome dataset Pathway Commons Protein-Protein Interactions
Set type: interacting protein
Association: protein-protein associations from low-throughput or high-throughput protein-protein interaction data
Measurement: association by data aggregation

Genes (135):
AATF, ACTB, ADAR, APP, AR, ARHGAP4, ATM, ATP5F1B, BAZ1B, CDC5L, CDKN2AIP, CHERP, CSTF3, CTNNB1, DDX1, DDX17, DDX18, DDX21, DDX24, DDX31, DDX5, DDX50, DDX54, DHX37, DHX9,
EWSR1, EZR, FUS, GNL3, GPATCH4, GTF3C4, H3-4, H3C15, HADHA, HDAC1, HDAC2, HDLBP, HNRNPA1, HNRNPA3, HNRNPAB, HNRNPC, HNRNPD, HNRNPH1, HNRNPK, HNRNPL, HNRNPM, HNRNPR, HNRNPU, HNRNPUL2, HP1BP3,
HSD17B4, HSP90AB1, HSPD1, IFI16, ILF2, ILF3, IQGAP1, KDM1A, KHSRP, LMNA, LMNB1, LSM1, MDC1, MDM2, MECP2, MPHOSPH10, MYBBP1A, NOL10, NOLC1, NONO, NOP56, NOP58, NUCLEOLIN, NUMA1, NUP93,
PARP1, PBRM1, PCF11, PDCD11, PDS5A, PES1, PKP2, PLRG1, POLR1A, POLR1G, POP1, PRKDC, PRPF19, PRPF6, PSIP1, PSPC1, PTBP1, RAD50, RANGAP1, RAVER1, RBBP4, RBM10, RBM14, RBM25, RBMX,
RPN1, RRP1, RRP12, RUVBL2, SART3, SDAD1, SF3A1, SF3B1, SF3B2, SF3B3, SFPQ, SIN3A, SIN3B, SIRT7, SMARCA4, SMARCA5, SMC1A, STRBP, SUN2, SYNCRIP, TARDBP, TBL3, TIAM1, TMPO, TOP1,
TOP2B, TOR1AIP1, TRIM28, UBC, USP39, UTP3, VIM, XRCC5, XRCC6, ZFR

Gene set: WHSC1
Wolf-Hirschhorn syndrome candidate 1. This gene encodes a protein that contains four domains present in other developmental proteins: a PWWP domain, an HMG box, a SET domain, and a PHD-type zinc finger. It is expressed ubiquitously in early development. Wolf-Hirschhorn syndrome (WHS) is a malformation syndrome associated with a hemizygous deletion of the distal short arm of chromosome 4. This gene maps to the 165 kb WHS critical region and has also been involved in the chromosomal translocation t(4;14)(p16.3;q32.3) in multiple myelomas. Alternative splicing of this gene results in multiple transcript variants encoding different isoforms. Some transcript variants are nonsense-mediated mRNA (NMD) decay candidates, hence not represented as reference sequences. [provided by RefSeq, Jul 2008] (NCBI Entrez Gene Database, 7468)
Link: http://www.ncbi.nlm.nih.gov/gene/7468
